Set: PMC7764399 F2
Species: Homo sapiens
Database: Enrichr library PFOCR Pathways 2023
Study: PMC7764399
Set type: genes read from a pathway figure of a published paper
Resource: https://pfocr.wikipathways.org/

Genes (12):
- BAX (BCL2 associated X, apoptosis regulator)
- CARD9 (caspase recruitment domain family member 9)
- CD4 (CD4 molecule)
- IL23R (interleukin 23 receptor)
- IL6 (interleukin 6)
- IRGM (immunity related GTPase M)
- IRGM2
- NLRP3 (NLR family pyrin domain containing 3)
- PTPN2 (protein tyrosine phosphatase non-receptor type 2)
- STAT3 (signal transducer and activator of transcription 3)
- TGFBI (transforming growth factor beta induced)
- TH (tyrosine hydroxylase)
